Gene list: abnormal placenta weight
Species: Mus musculus (genes given as human orthologs)
Database: Harmonizome dataset MPO Gene-Phenotype Associations
Description: any change in the weight of the organ of metabolic interchange between fetus and mother (Mammalian Phenotype Ontology, MP_0004257)
Link: http://www.informatics.jax.org/searches/Phat.cgi?id=MP:0004257
Set type: phenotype
Association: gene-phenotype associations from phenotyping studies of knockout mice
Measurement: association by various assays depending on phenotype

Genes (31):
- ADM (adrenomedullin)
- AKT1 (AKT serine/threonine kinase 1)
- ALKBH1 (alkB homolog 1, histone H2A dioxygenase)
- CBS (cystathionine beta-synthase)
- CDKN1C (cyclin dependent kinase inhibitor 1C)
- CELF1 (CUGBP Elav-like family member 1)
- ESX1 (ESX homeobox 1)
- FBXW8 (F-box and WD repeat domain containing 8)
- FOS (Fos proto-oncogene, AP-1 transcription factor subunit)
- GHR (growth hormone receptor)
- GJB5 (gap junction protein beta 5)
- GPC3 (glypican 3)
- GRB10 (growth factor receptor bound protein 10)
- H19 (H19 imprinted maternally expressed transcript)
- IGF2 (insulin like growth factor 2)
- IGF2BP1 (insulin like growth factor 2 mRNA binding protein 1)
- IGF2R (insulin like growth factor 2 receptor)
- LLGL2 (LLGL scribble cell polarity complex component 2)
- MEG3 (maternally expressed 3)
- MEST (mesoderm specific transcript)
- NRK (Nik related kinase)
- PGF (placental growth factor)
- PHLDA2 (pleckstrin homology like domain family A member 2)
- PLAC1 (placenta associated 1)
- PLK2 (polo like kinase 2)
- PON3 (paraoxonase 3)
- PTP4A2 (protein tyrosine phosphatase 4A2)
- RAF1 (Raf-1 proto-oncogene, serine/threonine kinase)
- RTL1 (retrotransposon Gag like 1)
- SSR3 (signal sequence receptor subunit 3)
- UTF1 (undifferentiated embryonic cell transcription factor 1)
